Organism: Homo sapiens
Source: Rat Genome Database disease ontology annotations
Evidence codes: EXP inferred from experiment; IAGP association of genotype and phenotype; IDA direct assay; ISO sequence orthology

Genes annotated directly (17):
- ATP2A2 (ATPase sarcoplasmic/endoplasmic reticulum Ca2+ transporting 2): ISO PMID:27222135
- BMP6 (bone morphogenetic protein 6): IAGP from ClinVar; IAGP from ClinVar PMID:25741868; IAGP from ClinVar PMID:28492532 | susceptibility, IAGP from OMIM
- CP (ceruloplasmin): EXP from CTD PMID:20801540
- ENTPD1 (ectonucleoside triphosphate diphosphohydrolase 1): ISO PMID:17119848
- EPAS1 (endothelial PAS domain protein 1): treatment, ISO PMID:24282296
- FTH1 (ferritin heavy chain 1): EXP from CTD PMID:11389486; IAGP PMID:11389486
- GGT1 (gamma-glutamyltransferase 1): ISO PMID:9559866
- GPX1 (glutathione peroxidase 1): IDA PMID:16317757
- GSTM1 (glutathione S-transferase mu 1): susceptibility, IAGP PMID:19838709
- GSTT1 (glutathione S-transferase theta 1): IAGP PMID:19838709
- HAMP (hepcidin antimicrobial peptide): EXP from CTD PMID:20801540; IAGP PMID:19734422; ISO PMID:19524651
- HFE: IAGP PMID:11869934; IAGP PMID:14636644
- IREB2: ISO PMID:19943190
- MAPT (microtubule associated protein tau): treatment, ISO PMID:27403880
- SLC11A2 (solute carrier family 11 member 2): IAGP PMID:15459009
- SLC40A1 (solute carrier family 40 member 1): EXP from CTD PMID:17052926
- TF (transferrin): EXP from CTD PMID:11110675

Shown not to apply (1):
- HFE : no association, IAGP PMID:10895137; IAGP PMID:14636644

Further genes annotated to more specific terms (17):
AKR1D1 HJV HP TNF TFR2 STAT1 ALAD HMOX1 PIGA BCS1L SMC1A SCN2A MYO18A B2M MT-TS1 BMP2 ALAS2

Disease: Iron Overload
An excessive accumulation of iron in the body due to a greater than normal absorption of iron from the gastrointestinal tract or from parenteral injection. This may arise from idiopathic hemochromatosis, excessive iron intake, chronic alcoholism, certain types of refractory anemia, or transfusional hemosiderosis. (From Churchill's Illustrated Medical Dictionary, 1989)
Identifier: DOID:9005725
Synonyms: BMP6-RELATED CONDITION
Parent terms: is a iron metabolism disease
Child terms with annotated genes: hemosiderosis (3); hemochromatosis (22)
